# Knee Osteoarthritis

Organism: Rattus norvegicus
Source: Rat Genome Database disease ontology annotations
Evidence codes: IDA direct assay; IEP expression pattern; IMP mutant phenotype; ISO sequence orthology

Noninflammatory degenerative disease of the knee joint consisting of three large categories: conditions that block normal synchronous movement, conditions that produce abnormal pathways of motion, and conditions that cause stress concentration resulting in changes to articular cartilage. (Crenshaw, Campbell's Operative Orthopaedics, 8th ed, p2019)

Genes annotated directly (52):
- Vdr (vitamin D receptor): ISO from GAD PMID:15118671
- Lep (leptin): ISO PMID:23575542
- Fgfr3 (fibroblast growth factor receptor 3): treatment, ISO PMID:27159076
- Mmp1 (matrix metallopeptidase 1): treatment, IEP PMID:21167838
- Lepr (leptin receptor): ISO PMID:23575542 | susceptibility, ISO PMID:23575542
- Cd36 (CD36 molecule): IEP PMID:19342682 | disease progression, ISO PMID:21765106
- Rpl13 (ribosomal protein L13): ISO from ClinVar PMID:23956136
- Gdf5 (growth differentiation factor 5): ISO from CTD PMID:30374069
- Aspn (asporin): ISO PMID:15640800 | severity, ISO PMID:15640800
- Bglap (bone gamma-carboxyglutamate protein): IDA PMID:21387139; ISO PMID:22294259
- Esr1 (estrogen receptor 1): ISO PMID:15380041; ISO PMID:16098017; ISO PMID:20128071; 1 more
- Ctnnb1 (catenin beta 1): IEP PMID:22702043
- Epo (erythropoietin): treatment, ISO PMID:25422652
- Anxa2 (annexin A2): disease progression, ISO PMID:10903884
- Ptges (prostaglandin E synthase): IEP PMID:17530714
- Mmp3 (matrix metallopeptidase 3): treatment, IMP PMID:22114772
- Sbno1 (strawberry notch homolog 1): ISO from CTD PMID:30374069
- Cyp19a1 (cytochrome P450, family 19, subfamily a, polypeptide 1): ISO PMID:20417295
- Mmp13 (matrix metallopeptidase 13): ameliorates, IEP PMID:31258642
- Il1a (interleukin 1 alpha): IEP PMID:24534736; ISO PMID:9034998; ISO PMID:9497937
- Gsr (glutathione-disulfide reductase): ISO PMID:16289733
- Slc26a2 (solute carrier family 26 member 2): susceptibility, ISO PMID:11558903
- Igf1 (insulin-like growth factor 1): ISO PMID:20633672; ISO PMID:9497937 | disease progression, ISO PMID:8461919 | severity, IEP PMID:17133593
- Dgat2 (diacylglycerol O-acyltransferase 2): severity, ISO PMID:21765106
- Dkk1 (dickkopf WNT signaling pathway inhibitor 1): IMP PMID:20131282
- Chi3l1 (chitinase 3 like 1): IEP PMID:25308850
- Esr2 (estrogen receptor 2): ISO PMID:16098017
- Il4 (interleukin 4): IDA PMID:18182309 | susceptibility, ISO PMID:24406619
- Tgfa (transforming growth factor alpha): IEP PMID:17968906
- B2m (beta-2 microglobulin): ISO PMID:18795399
- Penk (proenkephalin): treatment, IEP PMID:21928671
- Ccr2 (C-C motif chemokine receptor 2): ISO PMID:23185004
- Ltbp1 (latent transforming growth factor beta binding protein 1): ISO from CTD PMID:30374069
- Eef1a1 (eukaryotic translation elongation factor 1 alpha 1): IEP PMID:25435813
- Chit1 (chitinase 1): IEP PMID:25308850
- F2 (coagulation factor II, thrombin): ISO PMID:21041276
- Wwp2 (WW domain containing E3 ubiquitin protein ligase 2): ISO from CTD PMID:30374069
- Hsp90aa1 (heat shock protein 90 alpha family class A member 1): ISO PMID:16139532; ISO PMID:9497939
- Hmgb2 (high mobility group box 2): ISO PMID:19139395 | severity, ISO PMID:19139395
- Hmgb1 (high mobility group box 1): ISO PMID:19139395 | severity, ISO PMID:21968272
- Anxa5 (annexin A5): disease progression, ISO PMID:10903884
- Ar (androgen receptor): ISO PMID:16098017
- Kl (Klotho): susceptibility, ISO PMID:18465812
- Efemp1 (EGF-like fibulin extracellular matrix protein 1): ISO PMID:22275171
- Ddr2 (discoidin domain receptor tyrosine kinase 2): ameliorates, IEP PMID:31258642
- Igf1r (insulin-like growth factor 1 receptor): ISO PMID:8948288
- Mir219a1 (microRNA 219a-1): ISO from CTD PMID:35962723
- Epas1 (endothelial PAS domain protein 1): ISO PMID:20495570
- Bax (BCL2 associated X, apoptosis regulator): treatment, IEP PMID:20131282
- Lpar1 (lysophosphatidic acid receptor 1): susceptibility, ISO PMID:18325907
- Bcl2 (BCL2, apoptosis regulator): treatment, IEP PMID:20131282
- Il2 (interleukin 2): severity, ISO PMID:22035391

Shown not to apply (1):
- Epas1 : no association, ISO PMID:22247019

Identifier: DOID:9002331
Synonyms: osteoarthritis of knee; osteoarthritis of knees
Parent terms: is a osteoarthritis
